# hsa-miR-4424

Organism: Homo sapiens
Source: ENCORI (starBase), predicted sites supported by Argonaute CLIP-seq

Targets (192):
AC015813.2, AC118553.2, ACTR1A, ADD3, ADNP2, AFF4, ATF6, ATL2, ATP2B1, ATP2B2, BNIP3L, CADM2, CALD1, CAMSAP2, CBLB, CBX1, CDC25A, CDC5L, CEP44, CHD6, COP1, COX11, CPEB2, CPSF7, CSNK1A1,
CSNK2A1, CTNNA2, CTNNA3, CYB5R4, DDAH1, DDX1, DDX6, DENND4C, DERL2, DIP2B, DONSON, DYRK2, EFCAB14, EIF2AK2, ELOC, ELP3, ENPP4, EPN2, ERBIN, FAM171A1, FAR1, FCHO2, FERMT2, FNDC3A, FOXJ3,
FOXO3, FRS2, FSCN1, GALNT7, GAS7, GCLM, GIGYF1, GLIPR1, GNA12, GPCPD1, GRB2, GSK3B, HNRNPU, HOXC11, IL6ST, IPO5, JMJD1C, KATNIP, KDM5A, KDSR, KHNYN, KIAA0040, KIF3A, KMT2A, KMT5B,
LIFR, LRRC7, MAP3K1, MARCKS, MBNL2, MBTD1, MDFIC, MN1, MON2, MRPL35, MYLIP, NCR3LG1, NDUFB5, NECAP2, NFAT5, NRIP1, NTRK2, NUCB2, OAS2, PALM2AKAP2, PAQR3, PARP14, PBX3, PCNP, PDGFRB,
PDK4, PER3, PGR, PHAF1, PIK3CA, PITPNC1, PJA2, PLP1, PTPN4, PUM1, PURA, PYCR2, QSER1, RAB10, RAB30, RABEP1, RAP2A, RASA2, RBFOX2, RBM27, RBMS1, REEP3, REPS1, RNF145, RPS6KA3,
SAMD12, SAMSN1, SCD, SCN3A, SDAD1, SEC14L1, SEL1L, SEMA6A, SEPTIN11, SEPTIN7, SGCB, SH3GLB1, SLC1A1, SLC22A23, SLC30A7, SLC38A1, SLC39A14, SLC71A1, SLIT3, SMAD5, SNX1, SNX6, SPAST, SPIN1, SPRED1,
SPRING1, SRSF1, SRSF2, SRSF4, STARD3NL, STARD4, STOM, SV2A, TAOK1, TET1, TFAM, THBS1, TMBIM6, TMEM161B, TMEM167A, TMEM245, TMEM33, TMEM87A, TNRC6A, TRIM25, TRPS1, TTN, TWSG1, UBE2O, UBN2,
UBR7, UBXN4, VCAN, VCPIP1, WDFY3, WDR11, WIPF2, XPO1, XPO5, YIPF5, YME1L1, ZC3H7A, ZHX1, ZNF207, ZNF22, ZNF493, ZNF827
